# regulation of translational fidelity (GO:0006450)

Organism: Homo sapiens
Source: miEAA, GO Annotations indirect mature

microRNAs (70):
- hsa-miR-132-3p
- hsa-miR-4789-3p
- hsa-miR-1301-3p
- hsa-miR-24-3p
- hsa-miR-4301
- hsa-miR-4747-3p
- hsa-miR-633
- hsa-miR-6077
- hsa-miR-7155-3p
- hsa-miR-302d-5p
- hsa-miR-4307
- hsa-miR-4284
- hsa-miR-6504-3p
- hsa-miR-484
- hsa-miR-3156-3p
- hsa-miR-365b-3p
- hsa-miR-4524a-5p
- hsa-miR-607
- hsa-miR-3133
- hsa-miR-4524b-5p
- hsa-miR-944
- hsa-miR-7853-5p
- hsa-miR-4310
- hsa-miR-302c-5p
- hsa-miR-503-5p
- hsa-miR-425-5p
- hsa-miR-107
- hsa-miR-6873-5p
- hsa-miR-1263
- hsa-miR-103a-3p
- hsa-miR-320a-3p
- hsa-miR-497-5p
- hsa-miR-302b-5p
- hsa-miR-424-5p
- hsa-miR-3166
- hsa-miR-3614-5p
- hsa-miR-15a-5p
- hsa-miR-141-3p
- hsa-miR-92a-3p
- hsa-miR-6847-5p
- hsa-miR-195-5p
- hsa-miR-9500
- hsa-miR-186-5p
- hsa-miR-6838-5p
- hsa-miR-15b-5p
- hsa-miR-4257
- hsa-miR-524-5p
- hsa-miR-6811-3p
- hsa-miR-150-3p
- hsa-let-7b-5p
- hsa-miR-105-5p
- hsa-miR-365a-3p
- hsa-miR-7157-5p
- hsa-miR-3671
- hsa-miR-200a-3p
- hsa-miR-16-5p
- hsa-miR-4524b-3p
- hsa-miR-7161-5p
- hsa-miR-466
- hsa-miR-548u
- hsa-miR-1324
- hsa-miR-23a-3p
- hsa-miR-4643
- hsa-miR-3677-5p
- hsa-miR-30a-5p
- hsa-miR-520d-5p
- hsa-miR-324-3p
- hsa-miR-3136-3p
- hsa-miR-6735-3p
- hsa-miR-455-3p
